Structure: V6L
Species: Caenorhabditis elegans
Database: WormBase anatomy annotations
Description: Seam hypodermal cell, postembryonic blast cell
Identifier: WBbt:0004875
Parent terms: is a seam cell; is a V cell

Genes expressed here (24):
- cam-1 (Tyrosine-protein kinase receptor cam-1): WBPaper00003653
- cdh-3 (Cadherin-3): WBPaper00002636
- ceh-13 (Homeobox protein ceh-13): WBPaper00032330
- ceh-16 (Homeobox protein engrailed-like ceh-16): WBPaper00024903
- ceh-20 (Homeobox protein ceh-20): WBPaper00025016
- cki-1 (Cyclin-dependent kinase inhibitor 1): WBPaper00003201
- cye-1 (G1/S-specific cyclin-E): WBPaper00005708
- daf-3 (Smad protein daf-3): WBPaper00002915
- dpy-19 (C-mannosyltransferase dpy-19): WBPaper00004437
- dsl-1 (Delta-like protein dsl-1): WBPaper00040986
- egl-18 (Putative transcription factor egl-18): WBPaper00042342
- hbl-1 (C2H2-type domain-containing protein;Hunchback-like protein): WBPaper00003392
- lin-14 (Protein lin-14): WBPaper00001137; WBPaper00001468
- lin-39 (Homeobox protein lin-39): WBPaper00032330
- mab-5 (Homeobox protein mab-5): uncertain, WBPaper00001639
- myrf-2 (Myelin regulatory factor homolog 2, N-terminal): WBPaper00040986
- nhr-168 (Nuclear Hormone Receptor family): WBPaper00005281
- nhr-25 (Nuclear hormone receptor family member nhr-25): WBPaper00004124
- pal-1 (Homeobox protein pal-1): WBPaper00059061
- peb-1 (FLYWCH-type zinc finger-containing protein peb-1): WBPaper00024643
- plx-1 (Sema domain-containing protein): WBPaper00005257
- pry-1 (Axin-like protein pry-1): WBPaper00005278
- scc-1 (Sister chromatid cohesion protein 1): WBPaper00005937
- zip-8 (bZIP transcription factor 8): WBPaper00040986
